Compound: PD078569
Species: Homo sapiens
Database: Probes & Drugs

Targets (15):
- TSHR (thyroid stimulating hormone receptor): biochemical pActivity 4.4
- CYP2C9 (cytochrome P450 family 2 subfamily C member 9): biochemical pActivity 4.9
- TP53 (tumor protein p53): biochemical pActivity 5.1
- KDM4E (lysine demethylase 4E): biochemical pActivity 4.6
- MAPK1 (mitogen-activated protein kinase 1): biochemical pActivity 4.4
- RORC (RAR related orphan receptor C): biochemical pActivity 5.15
- CYP2D6 (cytochrome P450 family 2 subfamily D member 6 (gene/pseudogene)): biochemical pActivity 4.5
- LEF: biochemical pActivity 5.9
- ALOX12 (arachidonate 12-lipoxygenase, 12S type): biochemical pActivity 4.85
- MEN1 (menin 1): biochemical pActivity 4.55
- CYP2C19 (cytochrome P450 family 2 subfamily C member 19): biochemical pActivity 5.2
- MAPT (microtubule associated protein tau): biochemical pActivity 5.05
- HPGD (15-hydroxyprostaglandin dehydrogenase): biochemical pActivity 4.55
- KMT2A (lysine methyltransferase 2A): biochemical pActivity 4.55
- CYP3A4 (cytochrome P450 family 3 subfamily A member 4): biochemical pActivity 4.9
